Organism: Canis lupus familiaris
Source: Gene Ontology annotations
Aspect: biological process
Evidence codes: IBA biological aspect of ancestor; IEA electronic annotation

Genes annotated directly (1):
- TRNP1 (TMF1 regulated nuclear protein 1): involved in, IBA; IEA

Further genes annotated to more specific terms (10):
CBLN1, CEND1, FAIM2, FOXP2, GRID2, KIF14, OPHN1, PROX1, WHRN, ZNF365

GO term: cerebellar cortex morphogenesis
The process in which the anatomical structure of the cranial nerves are generated and organized. The cerebellar cortex is a thin mantle of gray matter that covers the surface of each cerebral hemisphere. It has a characteristic morphology with convolutions (gyri) and crevices (sulci) that have specific functions. Six layers of nerve cells and the nerve pathways that connect them comprise the cerebellar cortex. Together, these regions are responsible for the processes of conscious thought, perception, emotion and memory as well as advanced motor function.
Identifier: GO:0021696
Parent terms: is a anatomical structure morphogenesis; part of cerebellum morphogenesis; part of cerebellar cortex development
Child terms with annotated genes: cerebellar granular layer morphogenesis (5); cerebellar molecular layer morphogenesis (1); cerebellar Purkinje cell layer morphogenesis (5); cerebellar cortex formation (8); cerebellar cortex structural organization (1)
